# Regulation of Interleukin-23 Production (GO:0032667)

Organism: Homo sapiens
Source: Enrichr library GO Biological Process 2026
Set type: genes annotated to a Gene Ontology biological process
Resource: http://www.geneontology.org/

Genes (9):
CLEC7A, CSF2, IFNG, IL17A, IL17RA, MYD88, PLCG2, RAC1, TLR4
